Phenotype: axial fin skeleton
Species: Danio rerio
Database: ZFIN single-gene phenotypes, by affected structure or process
Description: Postcranial axial skeleton that is unpaired and located on the sagittal plane of the organism.
Identifier: ZFA:0001123
Synonyms: median fin skeleton; unpaired fin skeleton
Parent terms: is a postcranial axial skeleton
Child terms with annotated genes: anal fin skeleton (7); caudal fin skeleton (46); dorsal fin skeleton (5)
Aspect: zebrafish anatomy

Genes whose perturbation gives this phenotype (3):
- unm_t30633: (shape) unm_t30633<t30633> (TU) ZDB-PUB-060606-1
- enpp1 (ectonucleotide pyrophosphatase/phosphodiesterase 1): (mineralized) enpp1<hu4581/hu4581>; enpp1<sa156/sa156> ZDB-PUB-121220-19; (mineralized) enpp1<hu4581/hu4581> ZDB-PUB-121220-19
- vav2 (vav guanine nucleotide exchange factor 2): (has fewer parts of type lepidotrichium) vav2<ty127/+> ZDB-PUB-970210-21

Further genes annotated to more specific terms (48):
- lef1 (lymphoid enhancer binding factor 1)
- mafbb (v-maf avian musculoaponeurotic fibrosarcoma oncogene homolog Bb)
- msmo1 (methylsterol monooxygenase 1)
- chrd (chordin)
- admp (anti-dorsalizing morphogenic protein)
- cdkl5 (cyclin dependent kinase like 5)
- sp7 (Sp7 transcription factor)
- camk2b1 (calcium/calmodulin dependent protein kinase II beta 1)
- col22a1 (collagen, type XXII, alpha 1)
- evx1 (even-skipped homeobox 1)
- col9a1c (collagen, type IX, alpha 1c)
- unm_tft74
- bka
- trpm7 (transient receptor potential cation channel, subfamily M, member 7)
- ptch2 (patched 2)
- tmem38b (transmembrane protein 38B)
- mmp17b (matrix metallopeptidase 17b)
- cyp26b1 (cytochrome P450 family 26 subfamily B member 1)
- eda (ectodysplasin A)
- mmp13a.1 (matrix metallopeptidase 13a, tandem duplicate 1)
- b3galt6 (beta-1,3-galactosyltransferase 6)
- blo
- knz
- dml
- wnt16 (wingless-type MMTV integration site family, member 16)
- socs4 (suppressor of cytokine signaling 4)
- kcnk5b (potassium two pore domain channel subfamily K member 5b)
- apela (apelin receptor early endogenous ligand)
- sh3pxd2b (SH3 and PX domains 2B)
- prkcz (protein kinase C, zeta)
- wat
- llgl1 (LLGL scribble cell polarity complex component 1)
- hoxc13a (homeobox C13a)
- edar (ectodysplasin A receptor)
- waslb (WASP like actin nucleation promoting factor b)
- bmp1a (bone morphogenetic protein 1a)
- gja1b (gap junction protein alpha 1b)
- rspo2 (R-spondin 2)
- plod2 (procollagen-lysine, 2-oxoglutarate 5-dioxygenase 2)
- unm_tft72
- gdf5 (growth differentiation factor 5)
- unm_mh18
- golgb1 (golgin B1)
- hoxb13a (homeobox B13a)
- slc12a7a (solute carrier family 12 member 7a)
- wnt5b (wingless-type MMTV integration site family, member 5b)
- tbxta (T-box transcription factor Ta)
- gpc4 (glypican 4)
